microRNA set: Urea cycle and related diseases
Species: Homo sapiens
Database: miEAA, miRPathDB WikiPathways mature

microRNAs (1):
hsa-miR-4255
